Organism: Homo sapiens
Source: Harmonizome dataset COSMIC Cell Line Gene Mutation Profiles
Set type: cell line
Association: gene-cell line associations by mutation of gene in cell line
Measurement: gene mutation by data aggregation

Genes (463):
A2ML1 AAAS ABCC2 ABCC3 ABCG5 ABL1 ABT1 ABTB2 ACSF3 ACY1 ADAM10 ADAM21 ADAM22 ADAR ADGRA3 ADGRB2 ADORA3 AHNAK2 ALG14 AMTN ANKRD26 ANKRD27 ANKRD36 ANTXR1 AOX1
APC APCDD1L APOB APOBEC3A AR ARB2A ARHGAP18 ARHGEF11 ARHGEF38 ARL3 ART5 ASL ASXL3 ATG2B ATL2 ATP10A ATP1A4 ATRNL1 BAIAP2L1 BAIAP3 BAP1 BCLAF1 BCR BMPR1A BOC
BPHL BRICD5 BSPRY BST1 BTAF1 C6 C8G CACNA1F CACNA1H CACNA1I CALB2 CAMSAP1 CAPN11 CARM1 CATSPERT CCDC138 CCDC180 CCDC40 CCDC74A CCDC86 CCDC92 CDAN1 CDC14A CELSR2 CEP170B
CEP192 CEP68 CFAP65 CFH CGN CGNL1 CHD1L CHM CHORDC1 CHRM2 CIMIP2B CKAP2L CNTN5 CNTROB COL5A3 COL6A2 COL7A1 COMMD4 CRELD2 CSK CUX2 CXCR1 CYLC1 CYP27A1 CYP2D6
CYP2U1 CYSLTR2 DAB2IP DAGLA DCLK2 DCLRE1C DDX27 DENND1C DGCR2 DHCR24 DHX57 DHX58 DIAPH2 DMBT1 DMRTA1 DNAH11 DNAH8 DNER DNM1L DSE DSEL DTX4 DYNLT3 DYRK1A EBF2
EDEM1 EDN3 EFCAB3 EIF3G EIF4A2 EIF5B EN1 EPB41L1 EPHA6 EPS15 ESCO1 ESRP1 ESYT1 ESYT2 EXOC3L2 FABP9 FAM153B FAM178B FAM181A FAN1 FANCG FANCI FCGR1BP FER1L6 FHOD3
FLG FLYWCH1 FMNL1 FMO5 FNDC1 FOXN4 FRG2C FSCN2 FXR1 GAPVD1 GATA3 GCKR GFAP GLB1L GLIS3 GLP1R GMNC GMPR2 GOLGA4 GOLGA8IP GPD2 GPHN GPR61 GPRC6A GPX8
GRM8 GTF2I GTPBP3 GUCY2C GUCY2F GYS1 H1-2 HAX1 HEATR5A HEATR5B HEMK1 HIF3A HLA-C HLA-DOA HMCN1 HTT IARS2 ID1 IDO1 IGSF22 IGSF9 IL27RA IQCN IQSEC2 ITIH3
IZUMO4 JADE2 KAT2B KCNH2 KCNH3 KCNJ8 KCNV1 KDM5D KIF20B KLKB1 KPNA3 KRT16 KRT17 KRT2 KRT5 KRTAP13-1 KTN1 LAMB1 LAMB3 LCT LIMS2 LOC81691 LOXL2 LPIN1 LRRC32
LRRN2 LSM14A LTV1 LYZL4 MALT1 MAST2 MED15 MELTF MEPE METTL13 METTL21C MFN1 MICU1 MOS MROH2B MS4A6A MSLN MTA1 MTTP MUC21 MUC4 MUC5AC MUC5B MYH11 MYH14
MYH9 MYO10 MYO16 MYO19 MYOM1 NBPF15 NBPF4 NCOR2 NCR1 NEB NECAB2 NF1 NFASC NGLY1 NLRP7 NOLC1 NOTCH1 NOX5 NPAT NPNT NR4A2 NTPCR OR10A6 OR2A4 OR2AG1
OR2L2 OR2T33 OR52E2 OR6C75 OSBPL3 PADI2 PAF1 PAQR5 PATJ PCBP4 PCDH15 PCDHA3 PCDHAC2 PCDHB13 PCDHB8 PCDHGB4 PCOLCE PCSK4 PDK1 PER3 PFKFB2 PGLYRP4 PHACTR1 PHF21B PHLPP1
PHRF1 PIK3C2A PKD1L1 PKD1L2 PKP1 PKP2 PKP4 PLBD1 PLCB2 PLXNB1 PNMA8A POLR2I PPM1G PPP1R16A PPP1R3A PRB1 PRB2 PRR11 PRSS38 PRUNE2 PSD2 PTOV1 PTPRH PXMP2 RALGAPA1
RANBP2 RBM26 RGL3 RGS12 RIOK1 RIPOR2 RNF31 RPL35A RTP1 SAAL1 SCAND3 SCPEP1 SCTR SDCCAG8 SEC16A SEC23A SEMA3C SEMA3D SEPTIN9 SETD2 SF3A1 SGSM2 SH3PXD2A SIK2 SLC25A13
SLC25A34 SLC26A10P SLC27A5 SLC34A2 SLC35G5 SLC39A8 SLC44A4 SLC6A11 SLC6A9 SLC75A1 SLCO4A1 SLK SNCAIP SNX29P1 SNX29P2 SOAT2 SORCS2 SOS1 SOST SP6 SPAG6 SPATA17 SPHKAP SPRED2 SPRYD3
SRPX2 STAB1 STAT4 STEAP2 STK32B STRA6 STRN4 STYK1 SUPT5H SURF6 SVEP1 SYNE1 SYNE2 TAL1 TAS1R1 TAS2R31 TASOR TBC1D24 TBC1D4 TBC1D9 TBK1 TCOF1 TDP2 TEX14 TG
TGFB3 THADA THNSL2 TIMP2 TK1 TLR9 TM2D2 TMC1 TMEM117 TMEM131 TMEM234 TMPRSS11F TOP3B TP53I11 TPM3 TPRA1 TRAF2 TRIM33 TSPEAR TTC38 TTN TTYH2 TUBA8 TULP2 UBAC2
UBAP2 UBASH3A UBOX5 UBQLN3 UGT2B15 UHRF2 USH1G USP17L2 USP40 UTY VASP VCAN VEZT VPS52 VRK3 VWF WASHC4 WDPCP WDR17 WDR24 WDR3 WNT10A WSB2 WWC3 XIRP2
ZFHX2 ZFHX4 ZNF141 ZNF185 ZNF277 ZNF484 ZNF525 ZNF599 ZNF778 ZNF91 ZNFX1 ZNG1A ZZEF1

Gene list: NH-12
A immortal somatic nervous system-derived cell line cell that has the characteristics: Human cell line derived from neuroblastoma. TKG0448(Deposited from Tohoku Univ.). (Cell Line Ontology, CLO_0050267)
